Undifferentiated ovarian cell, Fetal ovary
Mus musculus, CellMarker 2.0

Papers: Two distinct pathways of pregranulosa cell differentiation support follicle formation in the mouse ovary. Proceedings of the National Academy of Sciences of the United States of America 2020 (PMID 32759216)
Tissue: Fetal ovary
Condition: normal

Marker genes (1):
- Lhx9 (LIM homeobox protein 9): experiment (PMID 32759216)
